Gene list: mrt-2
Species: Caenorhabditis elegans
Database: WormEnrichr library PPI Hubs BioGRID 2018
Set type: interaction partners of the named gene

Genes (65):
act-5 brc-2 C18D1.2 C25E10.8 C32E8.4 C40A11.8 cct-1 cdc-48.1 chw-1 comt-2 crt-1 cul-5 cwn-1 dad-1 dmsr-13 drd-1 elof-1 F41G4.4 F53G12.11 fahd-1 fbxb-118 figl-1 gadr-3 gldi-4 grd-12
haao-1 hpr-9 hus-1 ikb-1 magu-4 memi-3 mua-6 nhr-111 nhr-178 nhr-213 nmur-2 panl-3 pbs-3 pcn-1 pdi-2 pgm-2 pnk-1 pqn-54 prx-5 psme-4 R08A2.2 R11E3.1 rpi-1 rps-3 spig-20
sqst-1 sri-51 sss-1 szy-4 T01C3.3 T22B3.3 T23F11.2 tbp-1 unc-54 W02D7.5 Y45F10B.3 Y45G12B.2 Y67A10A.7 ZC477.2 ztf-17
